Organism: Homo sapiens
Source: Harmonizome dataset GO Molecular Function Annotations 2015
Set type: molecular function

Genes (66):
GAD1 DPYS GAD2 TPH1 OTC SLC19A1 RARS1 DDAH2 GLRA2 GRIN1 GLUD1 AGXT NOS3 YWHAB GPR143 SHMT1 SHMT2 NOS1 ASS1 FOLR3 CPS1 TPH2 CAD YWHAE GRIN3A
FOLR1 TH NOS2 PAH FTCD UBR1 GRIN3B SLC1A3 GNMT GRIN2B GRM7 AARS1 SLC46A1 NEDD4 GLUL FMO3 THNSL2 PIN1 ALAS2 YARS2 DDAH1 TDO2 GCLC DDC GLRB
TAT GSS CEP104 GFPT1 GLRA1 GLRA3 UBR2 GCHFR GLRA4 FOLR2 TYMS SRR IZUMO1R GLUD2 KARS1 SLC1A1

Gene list: amino acid binding
Interacting selectively and non-covalently with an amino acid, organic acids containing one or more amino substituents. (Gene Ontology, GO_0016597)
Link: http://amigo.geneontology.org/amigo/term/GO:0016597
